Organism: Homo sapiens
Source: DGIdb

Targets (14):
- IFNAR2 (interferon alpha and beta receptor subunit 2): agonist; ChEMBL, TEND, TTD, TdgClinicalTrial
- TP53 (tumor protein p53): NCI
- TGFB1 (transforming growth factor beta 1): NCI
- ITPA (inosine triphosphatase): PharmGKB
- IFNAR1 (interferon alpha and beta receptor subunit 1): agonist; ChEMBL, TEND, TdgClinicalTrial
- IFNL4 (interferon lambda 4 (gene/pseudogene)): PharmGKB
- IL6 (interleukin 6): NCI
- IL18 (interleukin 18): PharmGKB
- BAX (BCL2 associated X, apoptosis regulator): NCI
- IFNG (interferon gamma): NCI
- CSF2 (colony stimulating factor 2): NCI
- EIF2AK2 (eukaryotic translation initiation factor 2 alpha kinase 2): NCI
- IFNA2 (interferon alpha 2): TTD
- FTO (FTO alpha-ketoglutarate dependent dioxygenase): PharmGKB

Compound: INTERFERON ALFA-2B
